Organism: Homo sapiens
Source: Gene Ontology annotations
Aspect: biological process
Evidence codes: IBA biological aspect of ancestor; IEA electronic annotation; IMP mutant phenotype; ISS sequence or structural similarity

Genes annotated directly (7):
- RP1 (RP1 axonemal microtubule associated): involved in, ISS; IBA; IEA
- PCARE (photoreceptor cilium actin regulator): involved in, IBA
- AHI1 (Abelson helper integration site 1): involved in, ISS
- RP1L1 (RP1 like 1): involved in, IBA
- TOPORS (TOP1 binding arginine/serine rich protein, E3 ubiquitin ligase): involved in, ISS PMID:21159800
- MFSD2A (MFSD2 lysolipid transporter A, lysophospholipid): acts upstream of or within, ISS (part of photoreceptor cell morphogenesis; occurs in camera-type eye)
- CDHR1 (cadherin related family member 1): involved in, IMP PMID:23044944

GO term: photoreceptor cell outer segment organization
A process that is carried out at the cellular level and results in the assembly, arrangement of constituent parts, or disassembly of the outer segment of a photoreceptor cell, a sensory cell that reacts to the presence of light. The outer segment of the photoreceptor cell contains the light-absorbing materials.
Identifier: GO:0035845
Synonyms: photoreceptor cell outer segment organisation; photoreceptor outer segment organization
Parent terms: is a cellular component organization; part of photoreceptor cell development
